Experiment (factor, cell type, genome): CTCF GM12801 HG19
Species: Homo sapiens
Database: ChEA3, ENCODE ChIP-seq library
Content: genes bound by the factor in one ENCODE ChIP-seq experiment

Putative targets (1806):
EPHB1, MAP1LC3C, TIPE2, TOMM40L, ADRM1, COG2, PCDHGB2, PRADC1, FAM133B, DUSP1, LRIG2, GSTP1, SUDS3, RNU4ATAC, KLHL8, LRRC58, MON1A, GDF15, NDE1, OXR1, NOL9, SLC25A51, SECISBP2, NR2C1, WDR38,
INTS10, SH3BGRL3, ZNF589, ZNF638, TAF10, GUSBP4, SF3A2, NFKB2, EDAR, LRRC4C, NPY1R, TBC1D20, ANKRD34A, VDR, CCDC59, UBE2L6, PCP4, MMAA, SRP9, CD274, GCH1, SPG11, UBA6-DT, AKAP8L, CCDC144CP,
DDX46, MSC, ATXN7L3B, RFFL, HSPA2, SUFU, RPS20, HPD, RRS1, PCNP, ERMP1, SF3A3, TMEM114, ZRANB2, DRC2, SYS1-DBNDD2, DICER1-AS1, KCND1, LRRC1, CNEP1R1, IPO9, STARD10, BTN2A3P, CXXC1, LUC7L2,
TRAPPC12, LSM4, REV1, DPH1, APBA3, LAMC1, ALOXE3, OVCA2, SLC4A8, ANKRD10, MDP1, NLE1, ECHDC2, CREB3L2, PRSS35, IER3, ACBD4, SLC25A44, TCERG1, OR2L13, ADAMTS17, ABCA2, ROM1, MIR4774, TIAM2,
UBE3D, FAM111A, UBFD1, NETO2, USF2, SORL1, TP53RK, HADHB, LINC00273, CREM, NDUFB7, FSD1L, ELMO1, POLDIP3, TRRAP, MEAF6, ODAD3, MED17, API5, PCDHB9, TBC1D7, NIP7, TIMCC, PCDHGB3, ENO1,
SPOPL, MRPL11, EML3, CITED2, SLC19A2, WARS2, FTSJ3, LXN, FRG1, OIP5, EIF3F, MYOM3, RPL39, NIPAL1, MEGF10, LMTK2, COPZ2, NTRK2, BCRP2, EPDR1, INPP5E, TAF13, H3C2, SEC62, CHCHD10,
HCLS1, MYCL, ZBTB34, STX10, HECTD1, PPM1F, CARM1, ADNP, NOP10, ARV1, FKBP7, RNF215, RPL36, THAP11, CPS1-IT1, ZNF829, H1-10-AS1, PEX7, TPGS2, KCNH1, RELT, ATMIN, ANKRD46, EPHB3, PDRG1,
KRTCAP2, SNORD1C, SNX15, KHDC1, RNF7, MYO18A, PAIP2, CCPG1, STK10, CD58, ERI2, NRG2, ABHD10, MIR3663, CLOCK, PCDHGA11, CCNT2, SNORA17B, BTG1, HEYL, EPB41L4B, MRPS30, CSHL1, TLR10, ALKBH2,
TCAM1P, GTPBP10, EHD4, MIR484, MEF2D, INO80D, ADCK5, NAA80, TTYH2, IRAG1-AS1, H2BC5, CDC37L1, QRICH1, PRKCSH, FAM162A, CDC42SE1, BAK1, PPIH, RPIA, H4C9, CDK14, PIERCE2, RPL26, TMEM170A, TFE3,
NCBP2, CRKL, SFR1, MIEN1, MASTL, RPS29, FSIP2, SPECC1, PLCB3, ALG13, IGSF11, PDZD9, SLC9A1, LRIF1, MOV10, MIR3939, RNF224, ZNF808, MTERF1, TRIM47, ZNF786, USP27X, FAM184A, NBPF10, GRPR,
AGBL3, PRICKLE3, GAPVD1, OAZ1, CHEK2, MLLT1, RAPGEF3, CLPB, LAMTOR1, NABP2, ING5, EIF2B4, ENC1, TMEM201, NEK7, ZNHIT2, NR6A1, MOB1A, DARS2, PRKAG1, MED23, GALT, TACR1, PNMT, STX16,
LTB4R, NOL7, DKK1, PRSS12, CDKL4, MIR1226, COX11, ARL2-SNX15, BCAS4, SNORD33, FXR2, ZFP91, NOB1, GPAT4, PCDHGB6, TRIM46, DNM2, GALK1, PSMB7, PIK3IP1, KLHDC9, IGBP1, LTB4R2, SLC7A6, LYST,
RAB14, H3-3B, MZT2B, AVPR1A, CIAO1, DDX21, GPR156, ZNF582, BOLA3-DT, JRK, H2BC8, SH3GLB2, VIRMA, MYSM1, TDRD3, ABLIM3, GATB, CARMIL1, SDHC, ZGPAT, TLCD1, CUTC, WDR89, SIK2, DNAJB2,
ATP6V1G2, SAAL1, SACK1D, RBCK1, ATP6V0E1, ZNF620, LONP1, BAZ2A, DHRS13, MRPL39, RABAC1, ZBTB39, SLC25A45, RASGEF1B, RHOT2, ULBP3, ATL1, FAM225B, EIF2D, GSTA4, SLC14A2, GDPD3, MTMR6, LPCAT3, ZNF268,
SNX16, ZCCHC4, SFN, SCARA5, CTU1, NEK8, ARVCF, CLEC12B, SAT1, SLC17A5, WIPF2, TTC22, H4C2, ITGA9, CSRP2, INTS8, POLR2J3, RPP14, IL12A, GPR55, SNRPE, CAPN1, COX6A1, ISG20, GUCY2EP,
GPER1, GGACT, ASB8, POLG2, COL8A2, HDAC5, TCHP, TOX4, SLC16A14, DTD1, XTBD1, SIAH2, TBC1D4, SYCE3, KRI1, CAPNS1, NFU1, PRKAB1, MIPEP, RNF150, SCARNA16, GNPTAB, POLR3E, ZNF777, UBE2Q2P1,
POLR2A, CR2, MIR138-1, HOOK2, DHRS4L1, TUBE1, ORC6, SCAND1, IBA57, TTC5, TMOD4, YAF2, APOO, GABPB2, FIBP, MIR4505, PDK2, KNL1, NWD1, DNASE1L3, MCM10, UNC5CL, SH2B1, PRNT, RGS20,
TMEM106C, DMTN, PSMD6, NXF1, KIF1B, DET1, BTBD17, TRAM2, MARCHF7, SH2B3, ASNSD1, SLCO4C1, TRIM8, CEP162, MAPT, POLR2D, ZFP91-CNTF, ARPC3, GRIK4, SPAG1, ZNF607, RBBP5, INTS1, DCAF17, GIPC3,
TANGO6, BLID, POLR2J4, FGFR4, CRABP2, RERG, BPTF, TBX6, HNF1A-AS1, H2BC17, MAP2K1, HNRNPUL1, VPS8, RPRM, MRPS34, COPS7B, TUBGCP5, B3GLCT, SRP54, C1R, ATP6V1D, ESRRA, NME1, NUP43, PDE5A,
CCN3, KCNH4, ANP32B, CDC73, KLHL12, ELMOD2, CENPL, MZT2A, BMP1, TMEM179B, ABCA15P, SCAI, STXBP4, RUSC1-AS1, AMIGO3, CLUL1, FDXACB1, MIR3654, CD8A, UTP3, PSMC5, HERC6, SNRPF, EXO1, HINT1,
TRIM13, WDR6, DCTPP1, TTC13, NUDT3, STAM2, CRACR2A, NUDT15, RGS9, PLSCR3, CENPS-CORT, MIR4500HG, PIGC, NHEJ1, BEND6, MORF4L2, ZNF559, DGAT1, ATP6V0A1, LRRC37A3, MARF1, SCN2A, RASGRP1, RPS26, USP22,
MIR9-1, ITGA10, EPRS1, MTF1, POLR3B, MIR1260B, SLC25A5-AS1, DCLRE1B, RPL39L, CTSO, SRSF4, DDX20, CDKN2B, ASB2, CRBN, SMPD4, SARAF, USP2, OMA1, H2AC17, ALDH1A2, ZNF674, EHD1, METTL2B, TUBGCP4,
CIDEB, CD80, ARFGAP2, H4C6, CPSF7, LINC00518, MIR1324, MIR1915, SLC61A1, RASD1, CIB2, PSMG3-AS1, GFPT1, EDN1, CEMIP2, AGAP2, LIN54, FBXW5, IL19, DRD1, CDCA8, RRAGB, ACBD5, TRIOBP, EIF1B,
GRWD1, HIC1, KCTD8, RSL24D1, TSHR, BCO2, AHCYL1, PPM1H, PNISR, ZNF221, IRX6, FMNL3, ABR, SLC60A2, PARM1, MIR942, DOP1A, SETDB2, FAM201A, WDR70, KAT5, FAM3C, PPIL4, LBX2, NUDT22,
AARS2, BANP, BOLA3, CCDC71L, ABCC4, JMJD6, DCXR, ATAD1, YDJC, MAP3K1, TGFA, ABI1, H2AC8, EXT2, SARS2, ABCA3, FITM2, TAF3, OXTR, LCN8, DTX4, PRKCD, IER2, RPS19, CAPZA2,
DNMBP, REEP5, KDM3B, FAM234A, H1-10, NECAP2, EIF2S1, LARP7, XYLB, CCDC39, ENOSF1, ZSCAN25, MIR100HG, RBM17, CISH, CCDC124, CACNB3, BDP1, GCLC, MLLT11, TGM2, ANKRD20A3P, LTBP2, ACCS, NCOR1,
PRPF18, PRMT3, CATSPER4, TPGS1, POLR3GL, WFDC10A, DESI2, UBR7, CENPS, CDH24, GLRA2, SLC33A2, INSYN2B, SDHAP3, TAS1R1, EIF4EBP3, NMT2, TLR6, EI24, PCOTH, KCNK5, CLDN1, AGO1, SLC39A1, EIF3G,
ZFAND4, MACC1, PHLDA1, SFRP4, EXOG, MAN2A1, SEPTIN4, PSMD3, METTL5, GADD45B, CEP85, H3C11, PARL, TNFRSF13C, LZTR1, CNIH1, DEPDC1B, COPZ1, ARL4A, H1-3, GEMIN4, SOCS1, COMTD1, VAV1, CCDC149,
TNNT2, CAMTA2, SGF29, U2AF2, MORN4, AP2A2, H6PD, MTMR9, IPO13, SCAP, THUMPD1, NPAT, TPD52L1, CREB3L4, LRRTM3, ZNF280B, TPH2, CDC27, TRIO, PRSS30P, PXN, BAMBI, FEM1B, SEC61A2, RNFT2,
ZC3H12C, MIR152, UCHL3, NCOA4, PIP5K1C, ESS2, KMT2E, MESP1, PSTK, RPS15, RALGAPA1, NAA20, MYOF, LETMD1, EARS2, MIR4777, PSRC1, NDUFAB1, FXN, SNRK, ATXN7L1, ZC3H12D, RPS4X, ZEB2-AS1, NPDC1,
RAB2B, CCDC85A, RMDN1, KCTD19, NFKBIE, AGFG1, ARMC12, TUFM, CAMLG, HSCB, CNOT10, MTDH, CENPO, SNX18, SLC39A13, PAXBP1, ATN1, PTRHD1, MIR3148, MAPKBP1, LYRM7, IQGAP2, COL23A1, FAM50B, ALAD,
CT62, FTCDNL1, FBXO16, RAB8A, ATP7A, SLC9A4, DHRS7, INKA2, SDHAF2, CPSF1, CCDC107, CILK1, ERLIN2, BBS10, MTFR1, ZNF611, RPL11, MYL6, ASB6, POFUT3, BECN1, BEND4, UTP6, MEGF8, MAP7,
NUS1, ATG16L1, EEF2K, RNU12, SATB2, PCBD2, MIF, GH2, LMBR1, ELMO3, RNF146, MIR148B, NRXN2, ANKRD39, STAG2, SPEF2, NUSAP1, HDDC3, POLR2H, SLC29A3, GAD1, RPGR, ITM2B, PSMC4, TMEM192,
STX11, STEAP1B, NME9, MIR1322, NEMF, EFHD1, DNAJC11, SLC35B1, MED20, PCSK7, MYH7B, B4GALNT1, SIDT1, PCGF1, PAK1, CORO1C, RNF214, PPARD, RPL36A-HNRNPH2, PLXNB3, ARHGAP15, PRPF6, MAFA, MB, PTK6,
BNIP1, HOXC10, DGKA, IRF9, MIR3131, HCRTR1, RARS1, MRPS2, SOX15, NEK1, DMAC2L, DENR, TMEM18, MIR4521, ZNF594, PCDHGA12, CHD9, VBP1, UNC13D, RPL32, ADPRS, ZNF772, DTWD2, PSMG3, KIF27,
PCDHGB1, NIPAL3, ABHD14B, MUCL1, MED4, PPP2CB, TAFA2, TPTE2P6, DTL, MIR663A, RPL5, FRG1BP, BRAT1, COIL, ZSCAN12, LHFPL7, ORC1, DCTD, RPP30, PPOX, TRPV2, ZNF250, RBM8A, PCBP2, PEX5,
PPIB, CBR4, CATSPERD, TRPT1, ZNF438, PCDHGA2, ALCAM, H2AC21, IFI6, SH3GLB1, TXNL4A, MAP3K5, ALG5, MAT2A, PIK3AP1, ASTL, FUCA1, TTLL12, HM13, DBR1, NPC1, ZBTB45, TMEM208, PCDHGA4, MGRN1,
FANCF, ZNF398, CAB39L, RRP1, ZBTB7B, GLIPR1L2, PSMD11, MELTF, ASF1B, PSD4, FLT3LG, SCNN1G, PMPCB, FGF8, SFMBT1, FAM66B, CPNE4, ACTR1B, RNF139, TCTN3, EMB, RPSA, SRD5A3, H4C8, BATF3,
NPPC, ZNF692, ZZZ3, CD55, TBX1, ZNF644, PRPF38A, NDUFB9, IRAK2, FBXL9P, TOR2A, ZDHHC13, DPY19L1, PSMC3IP, CDK5RAP3, LRRC10B, CRYBG1, MS4A15, DENND1C, BYSL, PPP1R9B, SLC25A48, C1RL, ELL3, TINF2,
BRI3BP, LPCAT4, PAPOLA, PAIP1, RPL10A, UTP23, GATAD1, RAD51D, ABCC10, PDE4A, PILRA, MFSD8, CATSPERG, GCLM, TFEB, CA2, TOMM7, ZBTB4, AP4E1, TBC1D21, TP53, FBXO4, ERP27, LMBRD1, PABPC4,
VPS35, SLC25A22, PARP3, MIR4672, RBM19, DDX47, ABCC5, AURKAIP1, WDR41, RPL10, DEF8, OLFML3, PCDHGA9, PAK6, AAAS, COG8, ARL3, POU6F1, RUFY4, SPATA20, TLR5, HSD17B6, MIR3189, FGD6, SDC1,
SGPL1, GLIPR1L1, RNU11, RINT1, IDE, CRIP3, SVIL, MIR601, PKD2L2, TMBIM6, DECR1, PCDHGA10, ARFIP1, TDRD7, LYSMD3, TAF1C, TSEN54, GUSBP1, ANAPC2, VCF2, ATP5MC2, NHLRC1, EIF2S3, SNORD32A, DLGAP1-AS1,
ATXN3, CAB39, PCDHGB7, HIF1AN, TRAPPC5, NMB, PPFIBP2, ALG10B, CASP10, MRPL38, ZC3H10, ATAD2B, CASP6, PLEKHJ1, POLM, MAPK1IP1L, SIRT4, SNORD111B, PBLD, GRIN3B, ABCB10, FOXD2, STX16-NPEPL1, SELENOM, CERCAM,
CLTB, SCAF11, CBX4, ERMN, DAGLA, ZNF212, SLC30A5, MAP4K5, NRGN, ISY1, CTR9, ZNF767P, RPL18A, NOL3, HIBCH, MRPS12, CT45A6, APOL2, RP9P, NSA2, TBX10, ELAPOR2, MOB3B, KCNA2, TTC21B,
SCRN2, YME1L1, YTHDF2, ZPBP, SYS1, RHOC, IFT46, MND1, NPR3, PTBP3, PCTP, MAPKAPK3, SLC26A6, FRMD6-AS1, SERTAD1, ZNRF1, KPTN, LENG1, SPART-AS1, MIR3124, MTHFD2, LSS, NGDN, UTP25, FCHSD2,
IFT38, DHX34, HACL1, YLPM1, MRPL41, MGAT2, GFM1, RAB3IP, LRRC36, UPK2, YJU2, COL13A1, ITPRID2, PCDH15, TIMM22, CASKIN2, ZFP64, HYCC1, RPS14, RRP9, KCTD11, DOCK8, CCDC83, KMO, MIR3648-1,
ATXN7L3, KBTBD3, OPTN, GOSR1, IDUA, MLF2, RMRP, OS9, CYB5R4, GDPD1, MAN2C1, SLC35E4, ISY1-RAB43, ZNF843, SNX2, RHOF, PTMS, ABCD4, UBXN4, ST3GAL5, FLNB, RAI1, UCK2, GH1, SNHG11,
IRAK4, PPP5C, SH2D5, CPEB3, NAPA, SRSF9, METAP1, ITLN2, SQOR, CHP1, ZEB2, POLR3H, GFM2, MIR449C, TRPC4AP, U2AF1, DYNLL1, RNF216P1, RNF216, ORC2, SAMD4B, MIR3618, LINC00466, PANK3, ZNF593,
TEX261, FGFBP3, KIFC2, EXD1, TM2D3, POLR2C, PRRC2C, METTL17, FBXO6, TM7SF3, GUSBP5, G3BP1, PREP, MEST, NADK2, GAA, BRWD3, KIFAP3, FMO4, METTL2A, ZNF559-ZNF177, PDSS2, SPOCD1, MOB3A, SCN3A,
TOX, JAK2, PPRC1, PRR14, TMBIM4, PLEKHG2, PCCB, BDH2, ZNF25, PAX5, HOXA10, HAX1, P2RY1, EXOSC6, CFL1P1, RIF1, WRAP73, DNAH7, SLC39A14, ANKRD6, MYO1G, ADSS2, CDK5RAP1, CHD1L, SPR,
ARRB2, RNLS, OTOP2, ZNF341, AASDHPPT, KIF22, RPL26L1, CD302, USP4, CNNM3, CCDC142, TMCO6, IL6, ENDOG, CAPN5, ANKRD36, FAM156A, CFAP58, DSN1, PCNA, CDS2, SCARNA2, ADSS1, MIR4323, STYK1,
KISS1R, UQCRC1, PSMB4, ATM, DHRS4, LIX1, HNRNPLL, PIK3R2, B3GALNT2, SELL, CCDC144BP, THEM4, DIAPH1, VEGFA, EIF1B-AS1, PINK1, VPS13D, GINS4, AKR1B1, FAF2, TGFB1, MYC, SLC9A7, DBIL5P, VPS4A,
FBXO34, TOMM20L, HMSD, TATDN1, CHMP4C, KLHDC8B, VPS26A, GYS1, C1QBP, MRPS33, PTPN9, NFKBIL1, LRFN2, TRIM45, BOD1L1, STEAP2, BTD, CARD6, APBA1, FNTB, MAT2B, DHX8, VPS37D, CELF1, VTI1A,
DAPK2, MIR130A, ASAP2, NDUFAF4, BICDL3P, CASP7, DNM1, TLR1, GPR160, HBEGF, PDS5A, BIRC2, SYCP2L, CHRNE, CEP95, ZNF783, SLC36A1, RCOR3, GHR, GORASP2, HYAL3, SNORD43, STK4, ARL2, KDELR1,
EID2B, ZNF266, YWHAG, NCKIPSD, SNRPC, STEAP1, NT5C, SH3GL1, EIF1, NFIL3, YARS2, PAH, FABP5, TIMM44, ABCA17P, PTGS2, TCF12, ZNF219, ACY1, ITGA4, SATL1, ACKR3, SSBP1, SLC25A38, CHST11,
NBN, SRBD1, GGT7, CLTA, SMARCD1, ZKSCAN2, KCNE1, DNAJB4, CCDC66, PIGO, LIMK2, UQCR11, DECR2, MRPL10, TNFAIP3, USP48, MRPL1, ST6GAL1, PLCD3, UBE2G2, H4C3, ADA, RNF141, RPN2, DDX18,
TSLIG3C, MAML2, PLCB1, ESCO1, RND2, VPS36, PSMD1, AQR, SEC24B, ATF7IP, SPTB, NME1-NME2, NSMCE4A, ADAM15, PRAME, PDGFRL, ZBBX, STK17A, TOMM22, IL20, MIR330, ZNF555, PGBD2, RRAGA, REPS1,
SLC30A4, OCRL, IDH1, RNF43, CCNL2, STXBP3, RSF1, MLLT10P1, HPCAL1, HS1BP3, MOB1B, QDPR, H2AX, CES3, H2AZ2, TJP2, B4GALT6, TRAM1, KMT2E-AS1, IPO8, NMUR1, L2HGDH, ARHGAP42, PCDHGB4, ANKRD20A2P,
PIEZO1, NDUFB11, PKHD1, TRIM24, MRPL42, SVIP, PATZ1, LACTB2, EID2, RHOT1, SNAI1, DEF6, CIAO3, SLC12A9, HTR1E, SUGT1, TEC, POLR1F, NLRX1, EME2, NOL11, CUL5, TRIM5, GOLT1A, SNHG7,
SNHG20, DNAJC22, RPLP0, RBM10, SPATA41, ODAD4, MYO1D, FEM1A, CCDC6, PAFAH2, PRSS48, TAF7, TYSND1, DUSP23, PALM3, SLC39A8, DPP8, RUVBL2, AP4B1, SCGB2A1, FKBP3, DENND4B, TIPARP, MIR3185, AFG1L,
POM121L2, ENO1-AS1, PCDHGB5, USO1, VEZT, MARCHF5, ACP2, UBE2E3, TOMM6, C1QL4, HINT3, NDUFA6, CEP135, MAP3K6, EPB41L4A-AS1, EGLN2, CBL, LRRC46, ALOX12P2, SNORA17A, NR2F1-AS1, PPIF, MS4A6E, MREG, CNNM4,
CRYBB2P1, KIAA0513, NCEH1, CCR10, TPR, FIS1, HADHA, GASK1B, PAN2, ASF1A, MICAL3, NOM1, POU2F1, ZNF416, JADE1, TRAPPC3, CILP, MAGED1, SLC25A19, VSTM2L, INKA1, FAM199X, FNDC5, DNLZ, STAG1,
FERMT2, KAT2B, PCNX1, PHLPP1, SPRYD7, N4BP2, C8G, PARP10, CCR1, R3HCC1, UBE4B, CDIPT, BIK, RPP40, ZNF34, HSPA5, FLRT3, REXO1, METTL23, TNFAIP8, PPA2, DCTN1, KCTD6, PKN3, LRRC59,
SOCS2, PPP6C, SNRPD1, INTS7, ACOT13, TRIB3, SYT17, NRARP, MCM3AP-AS1, NEURL3, HSD3B7, MIR614, CSPP1, ARHGAP22, DUSP11, NDUFB10, ZNF3, GOT2, HSP90AB1, RPL3, MDC1, POLR3A, ILF2, TBCB, TAMM41,
GBX1, STOML1, MRPL17, ALG10, MUS81, ZNRD2, MAP2K7, ARIH1, RND3, MKS1, CFAP52, RSAD1, ARID5A, MRPL34, TIGD4, JAM2, LGI4, OSGEPL1, XXYLT1, OTUD3, PFDN4, COQ10A, RPS3A, RAB11A, SAA3P,
CCS, CBLL1, NAE1, TNFRSF21, CDC37, FXR1, CLGN, POP7, CFLAR-AS1, TMEM272, CEP120, ERCC4, EXTL3, FRS3, SLC37A4, SLFN5, GMIP, COX15, CRYZ, CENPB, SNAI2, COP1, CTCF, CSNK1A1, GALNT4,
CCDC87, ANXA2P2, ARL6IP1, APBB2, UBTD2, ADPGK, TMEM185B, CRLF3, RBM15B, MYL6B, RBMS3, DNMT3A, VTA1, DIRC3, RGL2, USH1G, CFAP251, LMO1, SSNA1, ZNF616, MAPK14, TDP2, USP15, GRAMD1C, TMEM141,
RPL36A, P4HA1, RABGGTA, DUSP4, CUX1, SCAF8, SERF2, SIPA1, ARL8B, NOC3L, ARL6, ANKRD2, DYNC2I1, UBA6, ATP6V0D1, ZBTB33, TRAF6, TPST1, TNR, RBM45, ZNF568, WDR73, VPS13C, STIM1, SEMA5B,
ACAD11, HOXB5, RPL36AL, CBLN2, DIP2B, PYGO2, GBA1, MYLIP, DPH7, TTC31, VPS18, MIR759, CA11, RBM22, ZDHHC8BP, PHAX, COG3, CYB561D1, H1-2, MYCBP2, XPR1, HAPLN2, NECTIN2, NUDT8, THOC5,
CDK3, SNAPC5, PSMD9, RRBP1, NSUN4, RPL38, SLC9C1, EIF3J, ANKRD18A, MIR3155B, TMEM127, SYNJ2, ZDHHC6, MC3R, SEC14L1, ZNF354A, KCNIP2, LZIC, GPN3, NYAP1, CARMIL2, ZNF554, LSM11, ATP5ME, SNX19,
TAF15, NEDD4, PARK7, IL6R, RBPJL, CNPY1, PLK3, SNX17, PUS7L, SRSF3, NUDT17, ZNF425, BOD1, KIAA1328, MAD2L1, AMIGO2, DYNC2H1, INPP5D, ESPL1, CCDC7, RPL32P3, PCDHGC3, SMARCC2, SRCIN1, MIS18BP1,
RAB13, DDOST, GSS, DMAC2, AP3M2, C1GALT1, WDR19, TAB1, KIFBP, FAM66C, SUGT1P3, RPL27, TCAF1, FSD2, MAPK8IP3, RAB33B, ZW10, ZNF282, PGAM1, FUBP1, CEP70, RP9, M6PR, MIR3155A, TWF2,
NCAPD2, SNORD124, RAD52, TSFM, FASTKD4, AGMAT
